negative regulation of intrinsic apoptotic signaling pathway in response to DNA damage by p53 class mediator
Rattus norvegicus, Gene Ontology annotations

Any process that stops, prevents or reduces the frequency, rate or extent of intrinsic apoptotic signaling pathway in response to DNA damage by p53 class mediator.

Identifier: GO:1902166
Synonyms: down regulation of intrinsic apoptotic signaling pathway in response to DNA damage by p53 class mediator; down-regulation of intrinsic apoptotic signaling pathway in response to DNA damage by p53 class mediator; downregulation of intrinsic apoptotic signaling pathway in response to DNA damage by p53 class mediator
Parent terms: is a regulation of intrinsic apoptotic signaling pathway in response to DNA damage by p53 class mediator; is a negative regulation of intrinsic apoptotic signaling pathway in response to DNA damage; is a negative regulation of intrinsic apoptotic signaling pathway by p53 class mediator
Regulates: negatively regulates intrinsic apoptotic signaling pathway in response to DNA damage by p53 class mediator
Aspect: biological process
Evidence codes: IBA biological aspect of ancestor; IEA electronic annotation; ISO sequence orthology; ISS sequence or structural similarity

Genes annotated directly (6):
- Marchf7 (membrane associated ring-CH-type finger 7): involved in, ISS; ISO
- Ell3 (elongation factor for RNA polymerase II 3): acts upstream of or within, ISO
- Cd74 (CD74 molecule): involved in, ISS; IBA; ISO
- Triap1 (TP53 regulated inhibitor of apoptosis 1): involved in, IEA; ISO
- Atad5 (ATPase family, AAA domain containing 5): involved in, IEA; ISO
- Bcl2l12 (Bcl2 like 12): involved in, IBA

Genes annotated directly: involved in, ISO (6):
Cd44 Sirt1 Zfp385a Kdm1a Mif Muc1
